Kinase: BRAF (B-Raf proto-oncogene, serine/threonine kinase)
Species: Homo sapiens
Database: KEA3, PhosphoSitePlus 2021 library
Content: substrates from PhosphoSitePlus

Substrates (9):
- NANOG (Nanog homeobox)
- MAP2K2 (mitogen-activated protein kinase kinase 2)
- EEF1A2 (eukaryotic translation elongation factor 1 alpha 2)
- MAP2K1 (mitogen-activated protein kinase kinase 1)
- EEF1A1 (eukaryotic translation elongation factor 1 alpha 1)
- SLC9A1 (solute carrier family 9 member A1)
- BRAF (B-Raf proto-oncogene, serine/threonine kinase)
- BAD (BCL2 associated agonist of cell death)
- TTK (TTK protein kinase)
